Organism: Mus musculus
Source: Enrichr library MGI Mammalian Phenotype 2017
Set type: genes associated with a phenotype

Genes (17):
- Gnaz (guanine nucleotide binding protein, alpha z subunit)
- Camk4 (calcium/calmodulin-dependent protein kinase IV)
- Chrm2 (cholinergic receptor, muscarinic 2, cardiac)
- Pdyn (prodynorphin)
- Il6 (interleukin 6)
- Chrnb2 (cholinergic receptor nicotinic beta 2 subunit)
- Kcna1 (potassium voltage-gated channel, shaker-related subfamily, member 1)
- Mgll (monoglyceride lipase)
- Oprk1 (opioid receptor, kappa 1)
- Cnr1 (cannabinoid receptor 1)
- Oprm1 (opioid receptor, mu 1)
- Oprl1 (opioid receptor-like 1)
- Grin2a (glutamate receptor, ionotropic, NMDA2A (epsilon 1))
- Chrna4 (cholinergic receptor, nicotinic, alpha polypeptide 4)
- Abcc3 (ATP-binding cassette, sub-family C member 3)
- Cacna1b (calcium channel, voltage-dependent, N type, alpha 1B subunit)
- Ntsr1 (neurotensin receptor 1)

Set: MP:0001982 decreased chemically-elicited antinociception
